Disease: Progressive Supranuclear Palsy 1
Species: Homo sapiens
Database: Rat Genome Database disease ontology annotations
Description: A progressive supranuclear palsy caused by heterozygous mutation in the gene encoding microtubule-associated protein tau (MAPT) on chromosome 17q21.
Identifier: DOID:9007510
Synonyms: PSNP1
Parent terms: is a progressive supranuclear palsy
Evidence codes: IAGP association of genotype and phenotype

Genes annotated directly (1):
- MAPT (microtubule associated protein tau): IAGP from ClinVar; IAGP from ClinVar PMID:10514099; IAGP from ClinVar PMID:25741868 | susceptibility, IAGP from OMIM
